Gene set: Bradykinesia MP:0005156
Species: Mus musculus
Database: Enrichr library MGI Mammalian Phenotype Level 4 2024
Set type: genes associated with a phenotype
Resource: http://www.informatics.jax.org/

Genes (36):
- Foxp2 (forkhead box P2)
- Hexb (hexosaminidase B)
- Pex13 (peroxisomal biogenesis factor 13)
- Foxp3 (forkhead box P3)
- Htra2 (HtrA serine peptidase 2)
- Cyp19a1 (cytochrome P450, family 19, subfamily a, polypeptide 1)
- Pla2g6 (phospholipase A2, group VI)
- Ppargc1a (peroxisome proliferative activated receptor, gamma, coactivator 1 alpha)
- Bahcc1 (BAH domain and coiled-coil containing 1)
- Flvcr2 (feline leukemia virus subgroup C cellular receptor 2)
- Ctsd (cathepsin D)
- Gli2 (GLI-Kruppel family member GLI2)
- Dis3l2 (DIS3 like 3'-5' exoribonuclease 2)
- Syngap1 (synaptic Ras GTPase activating protein 1 homolog (rat))
- Atp2a2 (ATPase, Ca++ transporting, cardiac muscle, slow twitch 2)
- Hgs (HGF-regulated tyrosine kinase substrate)
- Spr (sepiapterin reductase)
- Eml1 (echinoderm microtubule associated protein like 1)
- Adcy5 (adenylate cyclase 5)
- Park7 (Parkinson disease (autosomal recessive, early onset) 7)
- Lmna (lamin A)
- Vps35 (VPS35 retromer complex component)
- Htt (huntingtin)
- Ltn1 (listerin E3 ubiquitin protein ligase 1)
- Six1 (sine oculis-related homeobox 1)
- Drd2 (dopamine receptor D2)
- Bcat2 (branched chain aminotransferase 2, mitochondrial)
- Ireb2 (iron responsive element binding protein 2)
- Ube3a (ubiquitin protein ligase E3A)
- Th (tyrosine hydroxylase)
- Chordc1 (cysteine and histidine rich domain containing 1)
- Slc6a9 (solute carrier family 6 (neurotransmitter transporter, glycine), member 9)
- Slc18a2 (solute carrier family 18 (vesicular monoamine), member 2)
- Pde10a (phosphodiesterase 10A)
- Minar2 (membrane integral NOTCH2 associated receptor 2)
- Ntan1 (N-terminal Asn amidase)
